# Neutrophil, Stomach

Organism: Homo sapiens
Source: CellMarker 2.0
Tissue: Stomach
Condition: normal

Marker genes (1):
- CEACAM8 (CEA cell adhesion molecule 8): reported as CD66b; experiment (PMID 31615816)

Cell Ontology: CL:0000775
Papers: Tumor Immune Microenvironment and Chemosensitivity Signature for Predicting Response to Chemotherapy in Gastric Cancer. Cancer immunology research 2019 (PMID 31615816)
